Organism: Homo sapiens
Source: Enrichr library BioPlanet 2019
Set type: genes taking part in a curated pathway
Resource: https://tripod.nih.gov/bioplanet/

Genes (15):
PROC, F2, F9, F5, ZFHX3, SERPINC1, PROS1, FGG, F3, F7, TFPI, F10, FGA, F2R, FGB

Set: Extrinsic prothrombin activation pathway
